Disease: Ehlers-Danlos syndrome periodontal type 1
Species: Rattus norvegicus
Database: Rat Genome Database disease ontology annotations
Description: An Ehlers-Danlos syndrome that is characterized by an Ehlers-Danlos syndrome phenotype combined with severe periodontal inflammation and that has material basis in heterozygous mutation in the C1R gene on chromosome 12p13.
Identifier: DOID:0080986
Synonyms: C1R-RELATED CONDITION; EDS8; EDSPD1; EDS VIII; Ehlers-Danlos Syndrome, Periodontitis Type; Ehlers-Danlos Syndrome, Periodontosis Type
Parent terms: is a autosomal dominant disease; is a Ehlers-Danlos syndrome; is a periodontitis
Evidence codes: ISO sequence orthology

Genes annotated directly (1):
- C1r (complement C1r): ISO from CTD; ISO from OMIM; ISO from ClinVar PMID:25741868
